# proton-transporting V-type ATPase, V0 domain

Organism: Danio rerio
Source: Gene Ontology annotations
Aspect: cellular component
Evidence codes: IEA electronic annotation

A protein complex that forms part of a proton-transporting V-type ATPase and mediates proton transport across a membrane. The V0 complex consists of at least four different subunits (a,c,d and e); six or more c subunits form a proton-binding rotor ring.

Genes annotated directly: part of, IEA (9):
atp6v0a1a, atp6v0a1b, atp6v0a2a, atp6v0b, atp6v0ca, atp6v0d1, atp6v0e1, si:ch73-173p19.2, tcirg1a

Further genes annotated to more specific terms (2):
- rnasekb (ribonuclease, RNase K b)
- rnaseka (ribonuclease, RNase K a)

Identifier: GO:0033179
Parent terms: is a proton-transporting two-sector ATPase complex, proton-transporting domain; part of proton-transporting V-type ATPase complex
Child terms with annotated genes: vacuolar proton-transporting V-type ATPase, V0 domain (7)
